Organism: Homo sapiens
Source: DisGeNET, all sources
Class: Disease or Syndrome

Score 0.3 or more (15):
MT-ND6 MT-ND1 MT-ND4 MT-ND5 MT-ATP6 MT-ND4L MT-CYB MT-CO3 MT-ND2 RPE65 NDUFS2 IL1A IL1B MT-CO1 LRAT

Score 0.1 to 0.3 (3):
OPA1 CPLX1 TBC1D24

Score below 0.1, mostly text-mined (82):
NDUFA1, PARL, CEP290, OPA3, CRYZ, FXN, NPTX2, PLXNA2, SOD2, MFN2, ABCA4, ACTB, AKR1B1, AMD1, AMD1P2, AQP4, AR, BNIP3, BNIP3L, CASP3, CAT, COX8A, CPOX, ACE, TIMM8A,
ENDOG, ENO2, EPHX1, ERG, ESR2, GGT1, GCLC, GRIA1, GRIA2, GRM2, GSR, HLA-A, HLA-B, KRT10, TACSTD2, MAPT, MAS1, MT-TC, MT-CO2, MTHFR, NR4A2, RNR2, MT-TF, MT-TK, PGD,
SERPINA1, POLG, RP2, RPGR, SCN1A, SPG7, TAP2, TFAM, TFPI, TK2, TP53, PHLDA2, COX5A, OPTN, IMMT, KIF1B, AIPL1, GCA, YARS2, NDUFB11, ADI1, TWNK, RPGRIP1, GMCL1, GMCL2,
GLIS3, SLC26A5, GGTLC5P, GGTLC3, POTEF, GGT2P, GGTLC4P

Disease: Optic Atrophy, Hereditary, Leber
UMLS: C0917796
